Organism: Homo sapiens
Source: miEAA, miRBase Seed family mature

microRNAs (1):
- hsa-miR-1286

microRNA set: GCAGGAC
